# Abnormally small eyeball on both sides

Organism: Homo sapiens
Source: Enrichr library DisGeNET
Set type: genes associated with a disease
Resource: https://www.disgenet.org

Genes (12):
VAC14, GRIP1, FIG4, GDF6, FREM2, PTCH1, GDF3, FRAS1, SHH, FAM111A, ERCC1, STRA6
